Organism: Candida dubliniensis CD36
Source: Gene Ontology annotations
Aspect: molecular function
Evidence codes: IEA electronic annotation

Genes annotated directly (1):
- CD36_17640 (polyubiquitin-binding protein): enables, IEA

GO term: SUMO binding
Binding to the small ubiquitin-like protein SUMO.
Identifier: GO:0032183
Parent terms: is a ubiquitin-like protein binding
